Organism: Drosophila melanogaster
Source: FlyEnrichr library GO Biological Process 2018
Set type: genes annotated to a Gene Ontology biological process

Genes (72):
DCTN1-p150 Past1 lilli boss hh S Doa msk N rin eya rno B-H2 Atx2 Pph13 salm hth ss mbt Mer ave elB Afti sens jeb
Alk AP-1sigma B-H1 CSN4 Smyd4-1 gl Delta crb Smyd4-2 Smyd4-3 emc Smyd4-4 ro hbs CSN5 br spg oc Egfr cnk ru dac Usp5 Nf-YA ast
ex aop hop boi phyl noc ato nej sev klu Dab eff Ten-m klg bun ihog klar mask E(spl)mdelta-HLH Optix Ire1 mbl

Set: compound eye photoreceptor cell differentiation (GO:0001751)
